Organism: Homo sapiens
Source: Human Phenotype Ontology gene annotations

Genes with this phenotype in their diseases (2):
- COL17A1 (collagen type XVII alpha 1 chain): Localized junctional epidermolysis bullosa (ORPHA:251393, frequent)
- ITGB4 (integrin subunit beta 4): Localized junctional epidermolysis bullosa (ORPHA:251393, frequent)

Phenotype: Skin detachment
Loss of sections of skin either spontaneously or after gentle handling.
Identifier: HP:0032156
Synonyms: Detached skin; Epidermal detachment; Skin sloughing
Parent terms: is a Localized skin lesion
